Phenotype: embryonic/larval dorsal tracheal branch 10
Species: Drosophila melanogaster
Database: FlyBase phenotype annotations (phenotypic class, or the anatomical structure affected)
Description: Any embryonic/larval dorsal tracheal branch (FBbt:00000265) that is part of some tracheal metamere 10 (FBbt:00005035).
Identifier: FBbt:00000275
Synonyms: DB10; great dorsal commissure; posterior commissure
Parent terms: is a embryonic/larval dorsal tracheal branch; is a larval tracheal branch of Tr10

Genes whose perturbation gives this phenotype (4):
- arm (armadillo): arm<4> PMID:12086463
- esg (escargot): esg<35Ce-3> PMID:8951068; esg<35Ce-1> PMID:8951068; esg<G66> PMID:8951068
- loose-caboose (loose caboose): loose-caboose<AB56> PMID:21750678
- tkv (thickveins): tkv<8> (embryonic stage) PMID:7720555
